PNMA2
Homo sapiens, Enrichr library BioPlex 2017

Set type: proteins that physically interact with the named protein or belong to its complex
Resource: http://bioplex.hms.harvard.edu/

Genes (11):
ASCC1, CTNNBIP1, CTRB1, EVA1C, FAM117B, HSPB6, MOAP1, REPS1, ZNF331, ZNF414, ZNF785
